microRNA set: OR8U1
Species: Homo sapiens
Database: miEAA, NPInter mature

microRNAs (1):
hsa-miR-146b-5p
